protein-fructosamine 3-kinase activity
Mus musculus, Gene Ontology annotations

Catalysis of the reaction: ATP + a [protein]-N6-D-fructosyl-L-lysine = ADP + H+ + a [protein]-N6-(3-O-phospho-D-fructosyl)-L-lysine.

Identifier: GO:0102194
Parent terms: is a kinase activity; is a catalytic activity, acting on a protein
Aspect: molecular function
Evidence codes: IBA biological aspect of ancestor; IDA direct assay; IEA electronic annotation; IMP mutant phenotype; ISO sequence orthology

Genes annotated directly (1):
- Fn3k (fructosamine 3 kinase): enables, IDA PMID:11016445; IMP (part of peptidyl-lysine deglycation; occurs in cytosol) PMID:16819943; IMP PMID:31398338; IEA; 2 more
